Colon - Sigmoid Female 30-39
Homo sapiens, Enrichr library GTEx Tissues V8 2023

Set type: genes expressed above or below average in a tissue or tissue sample
Resource: https://gtexportal.org/home/

Up-regulated or higher (100):
ACTG2, ANKFY1, ATP2B4, BAG2, BMP3, BMPR1A, BTC, CAB39L, CACNA1C, CACNA1H, CCL11, CDK8, CHRM2, CNN1, CSRP1, DIP2C, EMILIN1, EML1, FBXL22, FOXF1, FOXP2, FXYD6, GJC1, GLP2R, HAND1,
HAND2, HDAC4, HEPH, HMCN2, HOXB3, HOXD10, HOXD11, HOXD12, HOXD13, ILK, KANK2, KCNH2, KCNMA1, KCNQ4, KIZ, KLHL23, KLHL5, LBR, LIMS2, LRCH2, LRIG1, MAB21L2, MID1, MRGPRD, MRGPRF,
MYLK, MYOCD, NKX2-3, NKX3-2, NPY4R, NRP2, NT5DC3, NTSR1, NXN, PBX1, PDE3B, PGM5, PHOX2B, PLA2G2C, PLA2G4A, PLEKHO1, PPP1R12B, PTBP2, PTCHD1, PTGFRN, PTGS1, RAB23, RAP1A, RASSF3, RNF150,
ROR2, RSPO2, SAXO6, SEMA3A, SEMA3C, SLMAP, SPOP, SSC5D, STON1, SYDE2, SYNM, TACR2, TBC1D1, TEAD3, TES, TGFB1I1, TIPE1, TMEM252, TMTC2, TSPAN11, TSPAN2, TTC23, UBXN10, XK, ZEB1
